negative regulation of Golgi to plasma membrane protein transport
Homo sapiens, Gene Ontology annotations

Any process that stops, prevents, or reduces the frequency, rate or extent of the transport of proteins from the Golgi to the plasma membrane.

Identifier: GO:0042997
Synonyms: down regulation of Golgi to plasma membrane protein transport; down-regulation of Golgi to plasma membrane protein transport; downregulation of Golgi to plasma membrane protein transport
Parent terms: is a regulation of Golgi to plasma membrane protein transport; is a negative regulation of protein transport; is a negative regulation of protein localization to plasma membrane
Regulates: negatively regulates Golgi to plasma membrane protein transport
Aspect: biological process
Evidence codes: IBA biological aspect of ancestor; IDA direct assay; IEA electronic annotation; ISS sequence or structural similarity

Genes annotated directly (7):
- LYPLAL1 (lysophospholipase like 1): involved in, IBA
- DDI2 (DDI proteasomal shuttling factor 2): acts upstream of or within, IDA (has input SLC28A1; causally upstream of negative regulation of nucleoside transport; has input SLC28A2; causally upstream of negative regulation of nucleoside transport; has input SLC28A3) PMID:22492015
- LYPLA1 (lysophospholipase 1): involved in, IBA
- ANXA13 (annexin A13): involved in, ISS
- PKDCC (protein kinase domain containing, cytoplasmic): involved in, ISS; IEA
- CSK (C-terminal Src kinase): involved in, IDA (has input LYN) PMID:20605918
- ALDH7A1 (aldehyde dehydrogenase 7 family member A1): involved in, IDA PMID:31492851
